GO term: adenylyltransferase activity
Species: Sus scrofa
Database: Gene Ontology annotations
Description: Catalysis of the transfer of an adenylyl group to an acceptor.
Identifier: GO:0070566
Parent terms: is a nucleotidyltransferase activity
Child terms with annotated genes: nicotinamide-nucleotide adenylyltransferase activity (3); 2'-5'-oligoadenylate synthetase activity (2); FMN adenylyltransferase activity (1); nicotinate-nucleotide adenylyltransferase activity (3); pantetheine-phosphate adenylyltransferase activity (1); sulfate adenylyltransferase activity (2); adenylylsulfate-ammonia adenylyltransferase activity (1); molybdopterin adenylyltransferase activity (1); molybdopterin-synthase adenylyltransferase activity (1); AMPylase activity (2); poly(A) RNA polymerase activity (11)
Aspect: molecular function
Evidence codes: IEA electronic annotation

Genes annotated directly (3):
- MOCS3 (molybdenum cofactor synthesis 3): enables, IEA
- TENT4A (terminal nucleotidyltransferase 4A): enables, IEA
- TENT4B (terminal nucleotidyltransferase 4B): enables, IEA

Further genes annotated to more specific terms (22):
COASY, FHIT, FICD, FLAD1, GPHN, MTPAP, NMNAT1, NMNAT2, NMNAT3, OAS1, OAS2, PAPOLA, PAPOLG, PAPSS1, PAPSS2, SELENOO, TENT2, TENT5A, TENT5B, TENT5C, TENT5D, TUT1
